dihydropyrimidinase deficiency
Rattus norvegicus, Rat Genome Database disease ontology annotations

A pyrimidine metabolic disorder characterized by a defect in the degradation of uracil and thymine resulting in elevated levels of 5,6-dihydrouracil and 5,6-dihydrothymine in urine that has material basis in homozygous or compound heterozygous mutation in the DPYS gene on chromosome 8q22.3.

Identifier: DOID:0111629
Synonyms: DIHYDROPYRIMIDINURIA; DPH deficiency; DPYSD; DPYS deficiency; DPYS-RELATED CONDITION; DPYS-RELATED DISORDERS
Parent terms: is a autosomal recessive disease; is a pyrimidine metabolic disorder
Evidence codes: ISO sequence orthology

Genes annotated directly (1):
- Dpys (dihydropyrimidinase): ISO from CTD; ISO from OMIM; ISO from ClinVar PMID:17383919
